Organism: Rattus norvegicus
Source: MSigDB C2, Enrichment Map gene sets
Note: members projected from human orthologs

Genes (6):
- Anpep (alanyl aminopeptidase, membrane)
- Ckm (creatine kinase, M-type)
- Eif4e (eukaryotic translation initiation factor 4E)
- Fbl (fibrillarin rRNA 2'-O-methyltransferase)
- Gpt (glutamic--pyruvic transaminase)
- Mapk14 (mitogen activated protein kinase 14)

Pathway: BIOCARTA_SARS_PATHWAY
